GO term: positive regulation of defense response
Species: Rattus norvegicus
Database: Gene Ontology annotations
Description: Any process that activates or increases the frequency, rate or extent of a defense response.
Identifier: GO:0031349
Synonyms: up regulation of defense response; up-regulation of defense response; upregulation of defense response
Parent terms: is a regulation of defense response; is a positive regulation of response to stimulus
Regulates: positively regulates defense response
Child terms with annotated genes: positive regulation of antimicrobial humoral response (7); positive regulation of cellular defense response (1); positive regulation of innate immune response (339); positive regulation of inflammatory response (182); positive regulation of defense response to bacterium (14); positive regulation of xenophagy (10); positive regulation of behavioral fear response (11)
Aspect: biological process
Further genes annotated only to more specific terms: 500
Evidence codes: IEA electronic annotation

Genes annotated directly: involved in, IEA (5):
Tnf, Mifl2, Nfkbiz, Nlrp10, Mif
